Transcription factor: ZMAT1 (zinc finger matrin-type 1)
Species: Homo sapiens
Database: ChEA3 tissue library, retina
Content: genes co-expressed with the factor in samples of this tissue

Co-expressed genes (300):
LUC7L3 DDX17 ZNF711 SPIN3 ZIC3 DPY19L3 RP5-981L23.2 HNRNPA2B1 MSL1 SRSF5 GOLGA6L9 RP11-242D8.2 HNRNPA3 PNISR PAXBP1 MBTD1 ARK2C CLK1 NXF2B ZNF738 PCDH19 POGZ ZNF781 ZNF154 SRSF6
ZNF528 SCML2P2 HNRNPDL ZNF550 BNIP3P9 NREP SMIM17 TCP11X2 WSB1 SRSF11 ZNF397 CARD8 SLC7A3 SLC25A27 TIA1 ARGLU1 TARDBP GTF2IP1 RBM25 YPEL1 RP11-266L9.6 ZNF337 KIAA0408 RBM5 EIF4G2
ZNF776 PHC1 RP4-669P10.19 NUDT11 MAGEE2 SEZ6L TTC14 TRA2A GTF2IP4 MYEF2 DMTF1 SLC25A36 ARMCX4 MAGEA8 DACH2 RNPC3 HNRNPH3 PHF10 TEX14BP LUC7L RAB11FIP1P1 C2CD5 HMGN1 RRN3P1 ZNF300
ZNF211 CELF2 CGGBP1 MAGOH2P RPAIN ZBED5 TRMT13 ZIK1 RTL5 ZCCHC18 WDR19 ZNF664 HNRNPA1 MTCYBP21 TTC3 CTD-2542C24.3 OGA RBMX ZNF117 UBXN7 OFD1 TTLL9 RBM6 PNN TMEM121B
ZNF559 CEP95 GPR173 ZNF266 ZNF551 MEX3A VASH2 ZNF558 ZNF606 CECR2 THOC1 KIAA0753 ATAT1 SMARCE1 ZNF334 ULK2 INTS6L CENPVL1 RP11-141O19.1 RIMKLB MTERF2 ZNF532 GABPB1 FNBP1L ZNF84
H3-3A HNRNPUL2 DNMT3B NOVA2 NXF4 SS18L1 HNRNPH1 ADAMTS18 DNAAF9 MTERF4 HMGN2P15 CCDC14 PARP6 DNALI1 HNRNPK RPL22 CH17-258A22.4 CNOT6 EFNB2 RP11-141C7.3 NEXMIF ZC2HC1A SEPTIN3 ZNF22 ZNF417
DDX39B ZNF833P FUS CPSF7 SOX2 TEKT1 OGT TSLIG3B MMD MTND6P21 UPF3A PAFAH1B1 NHS H2BW2 NCAM1 RPL12P47 GNG2 CTD-3018O17.5 CDH20 SENP7 SON RAB28P5 ZNF83 WDR48 EPM2AIP1
PAK5 WASF1 RBM17 CCDC39 RIBC2 STMN1 SHISA7 DCAF7 ZNF627 ANAPC4 SRRM2 ZNF763 ZNF662 HNRNPD TRIM52 CREBZF RNF38 SUGP2 RBM39 CD24 VANGL2 RP11-258C19.4 TMTC2 YTHDC1 SULT1C4
DLG3 RABL2A DRP2 SRRM4 ASXL3 RP11-835E18.4 MTCL2 PKIA GRIA2 CLK4 SF3B1 RSRC2 CBLN2 ZNF302 CBX1 KIZ TRAPPC13P1 TMSB15A SFPQ ZRANB2 FNBP4 NCBP3 NALF2 CASC3 POLI
AC006116.22 SPIN1 KLHL14 RBM4B BRD7 ZIC2 RP11-293D9.2 CCP110 STX16-NPEPL1 VSTM2B SUPT7L TMEM35A KMT5B SORCS1 KLHL7 MUM1 DCTN4 GPM6A TIAL1 GPRASP3 DACH1 PEG3 NCAN PTPRD SUPT20H
VN1R108P DTX4 PRPF39 MAP3K7 WASH5P RAB2B ZNF134 MTMR4 NR2C1 TSTD2 UHRF2 NPIPA7 CLDND1 RP1-20N2.7 LRRN3 ZSCAN9 MOB3B LRRTM2 NINL RFPL3S CSRNP2 ZNF146 KIDINS220 CCNG2 IQCN
MSI2 RP11-420K14.3 FAM76B ZNF512 TRIM67 ZKSCAN2 RBM8A USP43 MEAF6 MAT2A AIF1L OSGEP NHLRC3 TM2D3 NWD2 ZNF671 RBPJ EIF4A2 RBBP6 ZNF135 MAPK8 POLR3F NSG2 AHSA2P CXXC4
